DDX56
Homo sapiens, Harmonizome dataset Pathway Commons Protein-Protein Interactions

DEAD (Asp-Glu-Ala-Asp) box helicase 56. This gene encodes a member of the DEAD box protein family. DEAD box proteins, characterized by the conserved motif Asp-Glu-Ala-Asp (DEAD), are putative RNA helicases. They are implicated in a number of cellular processes involving alteration of RNA secondary structure such as translation initiation, nuclear and mitochondrial splicing, and ribosome and spliceosome assembly. Based on their distribution patterns, some members of this family are believed to be involved in embryogenesis, spermatogenesis, and cellular growth and division. The protein encoded by this gene shows ATPase activity in the presence of polynucleotides and associates with nucleoplasmic 65S preribosomal particles. This gene may be involved in ribosome synthesis, most likely during assembly of the large 60S ribosomal subunit. Multiple transcript variants encoding different isoforms have been found for this gene. [provided by RefSeq, Mar 2012] (NCBI Entrez Gene Database, 54606)

Link: http://www.ncbi.nlm.nih.gov/gene/54606
Set type: interacting protein
Association: protein-protein associations from low-throughput or high-throughput protein-protein interaction data
Measurement: association by data aggregation

Genes (584):
ACLY, ACOT9, AGBL1, AHNAK, AIFM1, AIMP1, AIMP2, AKAP1, AKAP8, ALYREF, ANXA2, API5, APOBEC3C, ASPH, ATAD3A, ATP5F1A, ATP5F1C, ATP5F1D, ATP5PB, ATP5PD, ATP5PO, AUH, BCAS2, BCLAF1, BMS1,
BYSL, C19orf53, C1QBP, CAND1, CAPRIN1, CAVIN1, CAVIN3, CCAR1, CCDC86, CCT2, CCT3, CCT4, CCT5, CCT6A, CCT7, CCT8, CDC42, CDC5L, CDK2AP1, CELF1, CHCHD1, CHD3, CHERP, CHLSN, CHTF18,
CIRBP, CKAP4, CKAP5, CNBP, CNP, COL17A1, COLGALT1, COPS5, CPSF1, CPSF2, CPSF6, CPSF7, CPT1A, CRB1, CRYBG1, CSDE1, CSTF1, CSTF3, CTCF, CTNND1, CUL1, CUL2, CUL4B, CUL5, DAP3,
DARS1, DAZAP1, DBR1, DCUN1D1, DDB1, DDB2, DDOST, DDRGK1, DDX1, DDX17, DDX18, DDX21, DDX23, DDX27, DDX28, DDX3X, DDX47, DDX5, DDX50, DDX54, DDX6, DHCR24, DHX15, DHX16, DHX37,
DHX57, DHX9, DIS3, DKC1, DNAJC13, DNAJC9, DPY30, DRG1, EEF1B2, EEF1D, EEF1E1, EEF1G, EFTUD2, EHD2, EHHADH, EIF2S1, EIF2S2, EIF2S3, EIF3A, EIF3B, EIF3C, EIF3D, EIF3E, EIF3F, EIF3G,
EIF3H, EIF3I, EIF3K, EIF3L, EIF3M, EIF4B, EIF4G1, EIF4H, ELAVL1, EMG1, EPB41L1, EPRS1, ESF1, ESYT1, ESYT2, EWSR1, EXOSC4, EXOSC5, EXOSC6, FAM120A, FAR1, FASTKD2, FBL, FGFBP1, FIP1L1,
FMR1, FTSJ3, FUBP1, FUBP3, FURIN, FUS, FXR1, G3BP1, G3BP2, GEMIN5, GNL2, GNL3, GPATCH4, GRSF1, GRWD1, GTF2I, GTF3C1, GTF3C2, GTF3C4, GTF3C5, GTPBP10, H1-0, H1-1, H1-10, H1-2,
H1-3, H1-4, H1-5, H2BC7, H4C6, HACD3, HADHA, HADHB, HARS2, HDLBP, HECTD1, HEXIM1, HMGB2, HNF4A, HNRNPA0, HNRNPA1, HNRNPA2B1, HNRNPA3, HNRNPAB, HNRNPC, HNRNPD, HNRNPDL, HNRNPF, HNRNPH1, HNRNPH3,
HNRNPK, HNRNPL, HNRNPM, HNRNPR, HNRNPU, HNRNPUL2, HP1BP3, HPSE, HSD17B4, HSPA1B, HSPA8, HSPA9, IARS1, IFI16, IGF2BP2, IGF2BP3, ILF2, ILF3, IMP3, IMPDH2, IQGAP1, ISG20L2, KARS1, KCTD12, KHDRBS1,
KHSRP, KPNA2, KPNB1, LAD1, LAMA5, LARP1, LARP4, LARS1, LIG3, LIN7C, LRPPRC, LRRC59, LSG1, LSM2, LSM3, LSM6, LSM7, LYAR, MAGT1, MAP4, MARCKS, MARK2, MARS1, MATR3, MCM3,
MCM4, MCM5, ME2, MED1, MGME1, MICU1, MICU2, MOGS, MPG, MPHOSPH10, MRM1, MRPL11, MRPL12, MRPL15, MRPL16, MRPL18, MRPL40, MRPL41, MRPL43, MRPL48, MRPL9, MRPS12, MRPS14, MRPS15, MRPS16,
MRPS17, MRPS18B, MRPS18C, MRPS2, MRPS23, MRPS24, MRPS25, MRPS26, MRPS27, MRPS28, MRPS31, MRPS34, MRPS35, MRPS5, MRPS7, MRPS9, MSH2, MSH3, MTDH, MTFMT, MTREX, MYBBP1A, NAA38, NAP1L1, NARS1,
NARS2, NAT10, NCAPD3, NELFB, NELFE, NIPSNAP1, NOA1, NOC2L, NOC3L, NOC4L, NOLC1, NOM1, NONO, NOP14, NOP16, NOP53, NOP56, NOP9, NPM1, NRF1, NSUN2, NUCLEOLIN, NUDT21, NUSAP1, NXF1,
PABPC1, PABPN1, PARP1, PCBP1, PCBP2, PES1, PHF5A, PKP3, PLCD3, PLEC, PLK1, PLOD3, PLRG1, PNO1, PNPLA6, POLD1, POLDIP3, POLR1A, POLR1C, POLR1G, POLR2A, POLR2B, POLR2C, POLR2D, POLR2E,
POLR2H, POLR2I, POLR3C, POLRMT, POP1, PPIG, PPP1CA, PPP1R10, PRKDC, PRMT1, PRPF19, PRPF3, PRPF31, PRPF4, PRPF6, PRPF8, PRRC2C, PSPC1, PTBP1, PTBP3, PTCD3, PTRH2, PUF60, PUM3, PUS1,
PYCR3, QARS, RARS1, RARS2, RBBP4, RBM14, RBM15, RBM17, RBM19, RBM26, RBM27, RBM3, RBM39, RBM4, RBM42, RBMX, RECQL, RFC4, RNF2, RPA1, RPL10, RPL15, RPL17, RPL18, RPL18A,
RPL19, RPL21, RPL22, RPL23, RPL23A, RPL24, RPL26, RPL26L1, RPL27, RPL27A, RPL29, RPL3, RPL31, RPL32, RPL34, RPL35, RPL36, RPL36A, RPL37, RPL38, RPL4, RPL5, RPL6, RPL7, RPL7A,
RPL8, RPLP1, RPLP2, RPN1, RPS10, RPS11, RPS12, RPS13, RPS14, RPS15, RPS15A, RPS16, RPS17, RPS18, RPS19BP1, RPS2, RPS23, RPS24, RPS25, RPS26, RPS27, RPS28, RPS29, RPS3, RPS3A,
RPS4X, RPS6, RPS7, RPS8, RPS9, RPSA, RRP12, RRS1, RSL1D1, RTCA, RTCB, RTRAF, S100A10, SART1, SDAD1, SEPTIN7, SEPTIN9, SERBP1, SF3B1, SF3B2, SF3B3, SF3B4, SF3B5, SFPQ, SGPL1,
SHMT2, SIRT7, SLC1A3, SLC25A3, SLC27A2, SLC3A2, SLIRP, SLTM, SLX9, SMARCC1, SND1, SNRNP200, SNRNP70, SNRPA1, SNRPB2, SNRPC, SNRPD1, SNRPD2, SNRPD3, SNRPE, SNU13, SOX15, SOX30, SPATS2L, SPCS2,
SREK1, SRP14, SRP9, SRPRA, SRPRB, SRSF1, SRSF11, SRSF2, SRSF3, SRSF4, SRSF5, SRSF6, SRSF7, SSB, SSBP1, SSR4, STAU1, STRAP, SUB1, SUZ12, SYNCRIP, SYNE1, TAF1, TAF15, TARDBP,
TARS2, TBC1D4, TCP1, TDRD5, TECR, TFAM, TFB2M, THBS1, THRAP3, TIAL1, TJP1, TMEM109, TMEM214, TMPO, TOP1, TOX4, TP53, TRIM28, TRIM29, TRMT112, TRMT6, TRMT61A, TSLIG3B, TSR1, TTN,
TUBA4A, TUBB, TUFM, U2AF1, U2AF2, U2SURP, UBA52, UBC, UFL1, UHRF1, USP10, USP33, USP39, USP7, UTP14A, UTP23, UTP3, XRCC1, XRCC5, XRCC6, XRN2, YBX1, YBX3, ZC3H11A, ZC3H15,
ZC3H4, ZC3HAV1, ZCCHC3, ZCCHC8, ZFP91, ZFR, ZNF326, ZNF408, ZNF787
